Organism: Homo sapiens
Source: Gene Ontology annotations
Aspect: biological process
Evidence codes: TAS traceable author statement

Genes annotated directly (2):
- GPR143 (G protein-coupled receptor 143): involved in, TAS PMID:7647783
- TYR (tyrosinase): involved in, TAS PMID:7704033

GO term: eye pigment biosynthetic process
The chemical reactions and pathways resulting in the formation of eye pigments, any general or particular coloring matter in living organisms, found or utilized in the eye.
Identifier: GO:0006726
Synonyms: eye pigment anabolism; eye pigment biosynthesis; eye pigment formation; eye pigment synthesis
Parent terms: is a eye pigment metabolic process; is a pigment biosynthetic process
